Organism: Homo sapiens
Source: miEAA, miRWalk GO mature

microRNAs (52):
- hsa-let-7a-5p
- hsa-let-7b-5p
- hsa-miR-1-3p
- hsa-miR-103a-3p
- hsa-miR-106b-5p
- hsa-miR-122-5p
- hsa-miR-124-3p
- hsa-miR-1301-3p
- hsa-miR-130b-3p
- hsa-miR-149-5p
- hsa-miR-155-5p
- hsa-miR-15a-5p
- hsa-miR-15b-5p
- hsa-miR-16-5p
- hsa-miR-17-5p
- hsa-miR-183-5p
- hsa-miR-18a-3p
- hsa-miR-18a-5p
- hsa-miR-1909-5p
- hsa-miR-193b-3p
- hsa-miR-196a-5p
- hsa-miR-19b-3p
- hsa-miR-205-5p
- hsa-miR-20a-5p
- hsa-miR-23a-3p
- hsa-miR-23b-3p
- hsa-miR-24-3p
- hsa-miR-25-3p
- hsa-miR-26a-5p
- hsa-miR-26b-5p
- hsa-miR-27b-3p
- hsa-miR-29a-3p
- hsa-miR-29b-3p
- hsa-miR-31-5p
- hsa-miR-3200-3p
- hsa-miR-320a-3p
- hsa-miR-324-3p
- hsa-miR-324-5p
- hsa-miR-331-3p
- hsa-miR-335-5p
- hsa-miR-33a-5p
- hsa-miR-340-5p
- hsa-miR-375-3p
- hsa-miR-378a-3p
- hsa-miR-378c
- hsa-miR-484
- hsa-miR-615-3p
- hsa-miR-7-5p
- hsa-miR-760
- hsa-miR-92a-3p
- hsa-miR-93-5p
- hsa-miR-98-5p

microRNA set: GO0048306 calcium dependent protein binding
